Gene list: CUX1
Organism: Homo sapiens
Source: Harmonizome dataset ENCODE Transcription Factor Targets (part 1 of 4)
Set type: transcription factor
Association: target gene-transcription factor associations by binding of transcription factor near transcription start site of gene
Measurement: transcription factor DNA-binding by ChIP-seq
cut-like homeobox 1. The protein encoded by this gene is a member of the homeodomain family of DNA binding proteins. It may regulate gene expression, morphogenesis, and differentiation and it may also play a role in the cell cycle progession. Several alternatively spliced transcript variants encoding different isoforms have been identified.[provided by RefSeq, Feb 2011] (NCBI Entrez Gene Database, 1523)
Link: http://www.ncbi.nlm.nih.gov/gene/1523

Genes (10169):
AAA1, AAGAB, AAK1, AAMDC, AAMP, AAR2, AARS2, AARSD1, AASDH, AASDHPPT, AATF, ABAT, ABCA12, ABCA15P, ABCA17P, ABCA2, ABCA3, ABCA5, ABCA7, ABCA8, ABCB10, ABCB4, ABCB6, ABCB7, ABCB8,
ABCC1, ABCC10, ABCC13, ABCC4, ABCC5, ABCD2, ABCD3, ABCD4, ABCE1, ABCF2, ABCF3, ABCG1, ABHD11, ABHD12, ABHD13, ABHD14A, ABHD14A-ACY1, ABHD14B, ABHD15, ABHD17B, ABHD18, ABHD2, ABHD3, ABHD4, ABHD5,
ABI1, ABI2, ABI3, ABITRAM, ABLIM3, ABR, ABRACL, ABRAXAS1, ABRAXAS2, ABT1, ABTB2, ACAA1, ACAA2, ACACA, ACAD10, ACAD11, ACAD8, ACAD9, ACADM, ACAP1, ACAP2, ACAP3, ACAT1, ACAT2, ACBD3,
ACBD5, ACCS, ACD, ACE, ACHE, ACIN1, ACKR3, ACOT13, ACOT4, ACOT8, ACOT9, ACOX1, ACOX3, ACOXL, ACP2, ACP5, ACRV1, ACSF2, ACSL1, ACSL3, ACSL4, ACSM1, ACSM3, ACSM4, ACSS1,
ACSS2, ACTA2, ACTB, ACTG1, ACTL6A, ACTMAP, ACTN3, ACTN4, ACTR10, ACTR1A, ACTR1B, ACTR2, ACTR3, ACTR3B, ACTR3C, ACTR6, ACTRT3, ACVR1, ACVR1B, ACVR2A, ACVRL1, ACY1, ACYP1, ACYP2, ADAM10,
ADAM15, ADAM17, ADAM19, ADAM22, ADAM3A, ADAM9, ADAMTS10, ADAMTS14, ADAMTS3, ADAMTS4, ADAMTS6, ADAR, ADARB1, ADARB2, ADAT1, ADAT2, ADAT3, ADCK2, ADCK5, ADCY4, ADD1, ADGRB3, ADGRD1, ADGRE2, ADGRE3,
ADGRE5, ADGRF3, ADGRG3, ADGRG5, ADH5, ADHFE1, ADI1, ADIPOR1, ADIPOR2, ADK, ADNP, ADNP2, ADO, ADORA2A, ADORA2B, ADORA3, ADPGK, ADPRH, ADPRM, ADPRS, ADRM1, ADSL, ADSS2, ADTRP, AEN,
AFDN, AFDN-DT, AFF1, AFG1L, AFG2A, AFG2B, AFG3L2, AFMID, AFTPH, AGA, AGAP3, AGBL3, AGBL5, AGFG2, AGK, AGL, AGO1, AGO2, AGO3, AGO4, AGPAT1, AGPAT2, AGPAT3, AGPAT4, AGPAT5,
AGPS, AGTPBP1, AGTRAP, AHCTF1, AHCY, AHCYL1, AHCYL2, AHI1, AHI1-DT, AHNAK, AHNAK2, AHSA1, AHSA2P, AICDA, AIDA, AIF1L, AIFM1, AIFM3, AIG1, AIM2, AIMP1, AIMP2, AIP, AIRIM, AJM1,
AJUBA, AK2, AK3, AK4, AK9, AKAP1, AKAP10, AKAP11, AKAP13, AKAP8, AKAP8L, AKAP9, AKIP1, AKIRIN1, AKIRIN2, AKR1A1, AKR1B15, AKR1E2, AKR7A2, AKT1S1, AKT2, ALAD, ALAS1, ALAS2, ALCAM,
ALDH16A1, ALDH18A1, ALDH1A1, ALDH1A2, ALDH1B1, ALDH2, ALDH3A2, ALDH3B1, ALDH4A1, ALDH5A1, ALDH6A1, ALDH9A1, ALDOA, ALG10, ALG10B, ALG13, ALG2, ALG3, ALG5, ALG6, ALG8, ALG9, ALKBH2, ALKBH4, ALKBH5,
ALKBH6, ALKBH7, ALKBH8, ALMS1, ALOX12, ALOX5, ALOXE3, ALPK1, ALS2, AMACR, AMD1, AMDHD2, AMER1, AMFR, AMIGO2, AMIGO3, AMMECR1L, AMN1, AMOTL1, AMPD2, AMPD3, AMZ2, AMZ2P1, ANAPC10, ANAPC13,
ANAPC15, ANAPC16, ANAPC2, ANAPC4, ANAPC5, ANG, ANGEL1, ANGEL2, ANGPTL4, ANGPTL5, ANGPTL6, ANK2, ANKHD1, ANKHD1-EIF4EBP3, ANKIB1, ANKMY2, ANKRA2, ANKRD10, ANKRD11, ANKRD12, ANKRD13A, ANKRD13B, ANKRD13C, ANKRD13C-DT, ANKRD13D,
ANKRD16, ANKRD17, ANKRD18DP, ANKRD24, ANKRD26, ANKRD28, ANKRD30BL, ANKRD31, ANKRD33B, ANKRD34A, ANKRD36, ANKRD37, ANKRD39, ANKRD40, ANKRD40CL, ANKRD42, ANKRD44, ANKRD45, ANKRD46, ANKRD49, ANKRD50, ANKRD54, ANKRD55, ANKS1A, ANKS3,
ANKZF1, ANLN, ANO6, ANO8, ANP32A, ANP32B, ANP32E, ANPEP, ANTKMT, ANTXR2, ANXA11, ANXA2, ANXA2R, ANXA3, ANXA4, ANXA5, ANXA6, ANXA7, ANXA9, AOPEP, AOX1, AP1AR, AP1B1, AP1M1, AP1M2,
AP1S2, AP1S3, AP2A1, AP2A2, AP2B1, AP2M1, AP2S1, AP3B1, AP3D1, AP3M1, AP3M2, AP3S1, AP3S2, AP4B1, AP4E1, AP4M1, AP4S1, AP5M1, AP5S1, AP5Z1, APAF1, APBA1, APBA3, APBB1IP, APC,
APEH, APEX1, APEX2, APH1A, APH1B, API5, APIP, APLF, APLNR, APOA1, APOA2, APOA5, APOBEC3C, APOBEC4, APOC1, APOC2, APOC4, APOC4-APOC2, APOL2, APOL6, APOLD1, APOM, APOO, APOOL, APP,
APPBP2, APPL1, APPL2, APRT, APTX, AQP11, AQP3, AQP6, AQP8, AQP9, AQR, ARAF, ARAP1, ARAP2, ARAP3, ARB2A, ARCN1, AREL1, ARF1, ARF4, ARF5, ARF6, ARFGAP1, ARFGAP2, ARFGEF1,
ARFGEF2, ARFIP1, ARFIP2, ARFRP1, ARG2, ARGLU1, ARHGAP1, ARHGAP10, ARHGAP12, ARHGAP15, ARHGAP17, ARHGAP18, ARHGAP19, ARHGAP19-SLIT1, ARHGAP21, ARHGAP22, ARHGAP25, ARHGAP26, ARHGAP27, ARHGAP33, ARHGAP4, ARHGAP42, ARHGAP5, ARHGDIA, ARHGDIB,
ARHGEF1, ARHGEF12, ARHGEF2, ARHGEF39, ARHGEF40, ARHGEF6, ARID1A, ARID1B, ARID2, ARID3A, ARID3B, ARID4A, ARID4B, ARID5A, ARID5B, ARIH1, ARIH2, ARIH2OS, ARK2N, ARL1, ARL14EP, ARL15, ARL16, ARL2, ARL2-SNX15,
ARL3, ARL4A, ARL4D, ARL5B, ARL6, ARL6IP1, ARL6IP5, ARL6IP6, ARL8B, ARMC1, ARMC10, ARMC5, ARMC6, ARMC7, ARMC8, ARMCX5, ARMCX5-GPRASP2, ARMH1, ARNT, ARPC1A, ARPC3, ARPC4, ARPC4-TTLL3, ARPC5, ARRB1,
ARRB2, ARRDC1-AS1, ARRDC2, ARRDC3, ARRDC4, ARSB, ARSG, ARSK, ART3, ARTN, ARV1, ARVCF, ASAH1, ASAP1, ASAP2, ASB1, ASB15, ASB16-AS1, ASB2, ASB3, ASB6, ASB7, ASB8, ASB9P1, ASCC1,
ASCC3, ASCL1, ASF1A, ASF1B, ASH1L, ASH2L, ASIC1, ASIC4, ASIC5, ASNS, ASNSD1, ASPM, ASPSCR1, ASTL, ASXL1, ASXL2, ATAD1, ATAD2, ATAD2B, ATAD3A, ATAD5, ATE1, ATF1, ATF2, ATF3,
ATF4, ATF5, ATF6, ATF6B, ATF7, ATF7IP, ATF7IP2, ATG10, ATG101, ATG12, ATG13, ATG16L1, ATG16L2, ATG2A, ATG3, ATG4A, ATG4C, ATG4D, ATG5, ATG7, ATG9A, ATL1, ATL2, ATL3, ATM,
ATMIN, ATN1, ATOSA, ATOSB, ATOX1, ATP10D, ATP11A, ATP11B, ATP13A1, ATP1A1, ATP1A1-AS1, ATP1B1, ATP1B2, ATP1B3, ATP23, ATP2A2, ATP2A3, ATP2B1, ATP2B4, ATP2C1, ATP5F1A, ATP5F1B, ATP5F1C, ATP5F1D, ATP5F1E,
ATP5IF1, ATP5MC1, ATP5MC2, ATP5MC3, ATP5ME, ATP5MF, ATP5MF-PTCD1, ATP5MG, ATP5MJ, ATP5MK, ATP5PB, ATP5PD, ATP5PF, ATP5PO, ATP6AP1, ATP6AP2, ATP6V0A1, ATP6V0A2, ATP6V0B, ATP6V0D1, ATP6V0E1, ATP6V0E2, ATP6V1A, ATP6V1B2, ATP6V1C1,
ATP6V1D, ATP6V1E1, ATP6V1F, ATP6V1G2, ATP6V1H, ATP7A, ATP8A1, ATP8B3, ATP9B, ATPAF2, ATPSCKMT, ATR, ATRAID, ATRN, ATXN1, ATXN10, ATXN1L, ATXN2L, ATXN3, ATXN7L1, ATXN7L2, ATXN7L3, ATXN7L3B, AUNIP, AUP1,
AURKA, AURKAIP1, AURKB, AUTS2, AVL9, AVPI1, AVPR2, AXDND1, AXIN2, AZI2, AZIN1, B2M, B3GALNT2, B3GALT4, B3GALT6, B3GAT3, B3GNT1, B3GNT2, B3GNT5, B3GNT7, B4GALNT1, B4GALT1, B4GALT3, B4GALT4, B4GALT5,
B4GALT7, B9D1, B9D2, BABAM1, BABAM2, BACC1, BACE1, BACH1, BAD, BAG1, BAG2, BAG4, BAG5, BAHD1, BAIAP2, BAIAP2L1, BAIAP3, BAK1, BAMBI, BANF1, BANK1, BANP, BAP1, BARD1, BASP1,
BASP1-AS1, BATF, BATF2, BATF3, BAZ1A, BAZ1B, BAZ2A, BAZ2B, BBC3, BBIP1, BBLN, BBS1, BBS10, BBS12, BBS2, BBS4, BBS5, BBS7, BBS9, BBX, BCAP29, BCAR1, BCAS2, BCAT1, BCAT2,
BCCIP, BCDIN3D, BCKDHA, BCKDHB, BCKDK, BCL10, BCL11A, BCL11B, BCL2, BCL2A1, BCL2L1, BCL2L11, BCL2L12, BCL2L13, BCL2L2, BCL2L2-PABPN1, BCL3, BCL6, BCL6B, BCL7B, BCL7C, BCL9L, BCLAF1, BCO2, BCOR,
BCR, BCRP2, BCS1L, BDH2, BDNF-AS, BDP1, BECN1, BEND3, BEND6, BEND7, BEST1, BEST4, BET1, BET1L, BEX4, BFAR, BFSP1, BHLHE22, BHLHE40, BHLHE41, BICD2, BICDL3P, BIK, BIN2, BIRC2,
BIRC3, BIRC6, BIVM, BKGD, BLCAP, BLK, BLM, BLNK, BLOC1S1, BLOC1S1-RDH5, BLOC1S2, BLOC1S3, BLOC1S4, BLOC1S5, BLOC1S5-TXNDC5, BLOC1S6, BLTP2, BLVRA, BLVRB, BLZF1, BMAL1, BMAL2, BMF, BMI1, BMP1,
BMP10, BMP2K, BMPR1A, BMPR2, BMS1, BMS1P4, BNIP1, BNIP2, BNIP3L, BNIP5, BOD1, BOD1L1, BOK, BOK-AS1, BOLA1, BOLA3, BOLA3-DT, BOP1, BORA, BORCS5, BORCS6, BORCS7, BORCS7-ASMT, BORCS8, BORCS8-MEF2B,
BPGM, BPHL, BPI, BPNT1, BPNT2, BPTF, BRAF, BRAP, BRAT1, BRCA1, BRCA2, BRCC3, BRD10, BRD3, BRD3OS, BRD4, BRD7, BRD8, BRD9, BRF2, BRI3BP, BRICD5, BRIP1, BRIX1, BRK1,
BRME1, BRMS1, BRMS1L, BROX, BRPF1, BRWD1, BRWD1-AS1, BRWD3, BSCL2, BSDC1, BSG, BST2, BTBD1, BTBD10, BTBD19, BTBD7, BTBD8, BTD, BTF3, BTF3L4, BTG1, BTG2, BTG3, BTG4, BTK,
BTN1A1, BTN2A1, BTN2A2, BTN2A3P, BTN3A2, BTRC, BUB1, BUB1B, BUB3, BUD13, BUD23, BUD31, BYSL, BZW1, BZW2, C10orf67, C10orf71, C10orf88, C10orf95, C11orf16, C11orf21, C11orf24, C11ORF48, C11orf58, C11orf65,
C11orf68, C11orf71, C12orf43, C12orf57, C12orf60, C14orf119, C14orf93, C15orf40, C15orf62, C16orf46, C16orf86, C17orf75, C18ORF21, C18orf32, C18orf54, C19orf12, C19orf33, C19orf38, C19orf47, C19orf48P, C19orf53, C1D, C1GALT1, C1orf116, C1orf122,
C1orf159, C1orf174, C1orf198, C1orf216, C1orf220, C1orf35, C1orf50, C1orf52, C1orf53, C1orf56, C1orf74, C1QA, C1QBP, C1QC, C1QTNF6, C1RL, C1RL-AS1, C1S, C20orf144, C20orf203, C20orf204, C20orf96, C21orf58, C21orf91, C21orf91-OT1,
C22orf39, C22orf46P, C2CD2L, C2CD3, C2CD4D, C2CD5, C2orf15, C2orf42, C2orf68, C2orf69, C3, C3AR1, C3orf18, C3orf38, C3orf80, C4orf33, C4orf46, C5AR1, C5AR2, C5orf15, C5orf22, C5orf24, C5orf34, C5orf52, C6orf120,
C6orf52, C6orf62, C6orf89, C7orf25, C8G, C8orf44, C8orf44-SGK3, C8orf76, C9orf163, C9orf40, C9orf43, C9orf78, C9orf85, CA1, CA11, CA13, CA14, CA2, CA5B, CA5BP1, CA8, CAAP1, CAB39, CAB39L, CABIN1,
CABLES1, CABLES2, CACFD1, CACNA1E, CACNA1S, CACNB3, CACTIN-AS1, CACYBP, CAD, CAGE1, CAHM, CALB1, CALCOCO1, CALCOCO2, CALCRL, CALHM5, CALM2, CALM3, CALML4, CALR, CALU, CAMK2D, CAMKK2, CAMKMT, CAMLG,
CAMP, CAMSAP2, CAMSAP3, CAMTA1, CAMTA2, CAND1, CANT1, CANX, CAP1, CAPG, CAPN1, CAPN10, CAPN15, CAPN2, CAPN5, CAPN7, CAPNS1, CAPRIN1, CAPRIN2, CAPS2, CAPZA1, CAPZA2, CAPZB, CARD19, CARD6,
CARD8, CARD8-AS1, CARD9, CARF, CARHSP1, CARINH, CARM1, CARMN, CARNMT1, CASKIN2, CASP12, CASP2, CASP3, CASP4, CASP6, CASP7, CASP8, CASP8AP2, CASP9, CASS4, CAST, CASTOR1, CAT, CATIP, CATSPER2P1,
CATSPERD, CATSPERG, CATSPERZ, CAV2, CAVIN1, CAVIN2, CAVIN3, CBARP, CBFA2T2, CBFA2T3, CBFB, CBL, CBLB, CBLL1, CBR3, CBR4, CBS, CBX2, CBX3, CBX3P2, CBX4, CBX5, CBX6, CBX7, CBY1,
CC2D1A, CC2D1B, CC2D2B, CCAR1, CCAR2, CCDC102A, CCDC102B, CCDC106, CCDC107, CCDC112, CCDC116, CCDC117, CCDC12, CCDC121, CCDC124, CCDC126, CCDC127, CCDC13, CCDC136, CCDC137, CCDC138, CCDC141, CCDC142, CCDC146, CCDC148,
CCDC149, CCDC15, CCDC158, CCDC159, CCDC162P, CCDC163, CCDC167, CCDC171, CCDC174, CCDC175, CCDC18, CCDC180, CCDC186, CCDC191, CCDC198, CCDC24, CCDC25, CCDC27, CCDC28A, CCDC28B, CCDC32, CCDC34, CCDC43, CCDC47, CCDC50,
CCDC57, CCDC59, CCDC6, CCDC61, CCDC62, CCDC63, CCDC66, CCDC7, CCDC71L, CCDC8, CCDC82, CCDC85A, CCDC85B, CCDC87, CCDC88A, CCDC88B, CCDC9, CCDC90B, CCDC92, CCDC93, CCDC97, CCL24, CCL3, CCL4, CCL5,
CCL8, CCM2, CCNA2, CCNB1, CCNB1IP1, CCNB2, CCND1, CCND2, CCND3, CCNDBP1, CCNE1, CCNE2, CCNF, CCNG1, CCNG2, CCNH, CCNI, CCNJ, CCNK, CCNL1, CCNL2, CCNT1, CCNT2, CCP110, CCPG1,
CCR1, CCR10, CCR4, CCR6, CCR7, CCR8, CCRL2, CCS, CCSAP, CCSER2, CCT2, CCT3, CCT4, CCT5, CCT6A, CCT6A2P, CCT7, CCT8, CD101, CD164, CD19, CD1D, CD200R1, CD22, CD244,
CD27, CD274, CD28, CD2AP, CD2BP2, CD300A, CD300LG, CD320, CD37, CD38, CD3D, CD3G, CD40, CD44, CD46, CD47, CD48, CD52, CD53, CD55, CD58, CD59, CD63, CD68, CD69,
CD70, CD72, CD74, CD79A, CD79B, CD80, CD82, CD83, CD84, CD86, CD8A, CD96, CDADC1, CDC123, CDC14A, CDC25A, CDC25B, CDC25C, CDC26, CDC27, CDC34, CDC37, CDC37L1, CDC40, CDC42,
CDC42BPA, CDC42BPB, CDC42EP2, CDC42EP3, CDC42EP4, CDC42SE1, CDC42SE2, CDC45, CDC50A, CDC50CP, CDC5L, CDC73, CDCA2, CDCA3, CDCA4, CDCA5, CDCA7, CDCA8, CDH17, CDH24, CDHR2, CDIPT, CDK1, CDK10, CDK11A,
CDK11B, CDK12, CDK13, CDK14, CDK16, CDK17, CDK19, CDK2, CDK20, CDK2AP1, CDK2AP2, CDK4, CDK5, CDK5RAP1, CDK5RAP2, CDK5RAP3, CDK6, CDK7, CDK8, CDKL1, CDKL3, CDKL4, CDKL5, CDKN1A, CDKN1B,
CDKN2A, CDKN2AIP, CDKN2B, CDKN2B-AS1, CDKN2C, CDKN2D, CDNF, CDR2L, CDS2, CDT1, CDV3, CEACAM6, CEBPB, CEBPE, CEBPG, CEBPZ, CELA2A, CELA2B, CELF3, CELF5, CELSR2, CEMP1, CENATAC, CENPA, CENPC,
CENPE, CENPF, CENPI, CENPK, CENPL, CENPM, CENPN, CENPO, CENPP, CENPQ, CENPS, CENPS-CORT, CENPT, CENPU, CENPV, CEP104, CEP120, CEP126, CEP135, CEP162, CEP164, CEP170, CEP19, CEP192, CEP20,
CEP250, CEP290, CEP295, CEP350, CEP41, CEP44, CEP55, CEP57, CEP57L1, CEP63, CEP68, CEP70, CEP72, CEP76, CEP78, CEP83, CEP85, CEP85L, CEP95, CEP97, CEPT1, CERS1, CERS4, CERS5, CERT1,
CES2, CES3, CETN3, CETN4P, CFAP107, CFAP119, CFAP184, CFAP20, CFAP210, CFAP221, CFAP263, CFAP276, CFAP298, CFAP299, CFAP36, CFAP418, CFAP45, CFAP52, CFAP53, CFAP57, CFAP58, CFAP61, CFAP68, CFAP69, CFAP90,
CFAP95, CFD, CFDP1, CFH, CFI, CFL1, CFL1P1, CFL2, CFLAR, CFLAR-AS1, CFP, CGGBP1, CGRRF1, CHAC1, CHAC2, CHAF1A, CHAF1B, CHAT, CHCHD1, CHCHD2, CHCHD4, CHCHD5, CHCHD7, CHD1, CHD1L,
CHD2, CHD3, CHD4, CHD9, CHEK1, CHEK2, CHEK2P2, CHERP, CHIC1, CHIC2, CHKA, CHLSN, CHM, CHML, CHMP1A, CHMP1B, CHMP2B, CHMP3, CHMP4A, CHMP4B, CHMP4C, CHMP5, CHN2, CHORDC1, CHP1,
CHPT1, CHRAC1, CHRNA5, CHRNA9, CHRNB1, CHRNE, CHST11, CHST13, CHST14, CHST2, CHST7, CHTF18, CHTF8, CHTOP, CHURC1, CHURC1-FNTB, CIAO1, CIAO2A, CIAO2B, CIAO3, CIB1, CIDECP1, CILK1, CILP, CIMAP1A,
CIMAP1B, CIMAP1C, CIMIP5, CIP2A, CIPC, CIRBP, CIRBP-AS1, CIRSR, CISD1, CISD2, CISD3, CISH, CIT, CITED2, CITED4, CIZ1, CKAP2, CKAP2L, CKAP5, CKLF, CKLF-CMTM1, CKS1B, CKS2, CLASP1, CLASP2,
CLBA1, CLCC1, CLCF1, CLCN2, CLCN3, CLCN5, CLCN6, CLCN7, CLDN12, CLDN22, CLDN23, CLDN24, CLDN6, CLDN7, CLDND1, CLDND2, CLEC11A, CLEC16A, CLEC17A, CLEC2B, CLEC2D, CLEC4D, CLEC6A, CLECL1, CLHC1,
CLIC2, CLIC3, CLIC4, CLIC6, CLINT1, CLIP1, CLIP4, CLK1, CLK3, CLN3, CLN5, CLN6, CLN8, CLNS1A, CLOCK, CLP1, CLPB, CLPTM1L, CLPX, CLSPN, CLSTN1, CLSTN3, CLTA, CLTC, CLTCL1,
CLU, CLUHP3, CLYBL, CMAS, CMBL, CMC1, CMC2, CMC4, CMIP, CMKLR1, CMPK1, CMSS1, CMTM6, CMTR1, CMTR2, CNBP, CNDP2, CNEP1R1, CNIH1, CNIH4, CNKSR3, CNN1, CNN2, CNNM2, CNNM3,
CNNM4, CNOT1, CNOT10, CNOT11, CNOT12, CNOT2, CNOT3, CNOT4, CNOT6, CNOT6L, CNOT7, CNOT8, CNOT9, CNP, CNPPD1, CNPY2, CNPY3, CNPY4, CNST, CNTD1, CNTNAP1, CNTROB, COA1, COA3, COA4,
COA5, COA6, COA7, COA8, COASY, COG1, COG2, COG3, COG4, COG6, COG7, COG8, COL12A1, COL16A1, COL1A1, COL20A1, COL6A4P1, COL9A2, COLEC11, COLGALT1, COLGALT2, COMMD1, COMMD2, COMMD3, COMMD3-BMI1,
COMMD4, COMMD6, COMMD7, COMP, COMT, COMTD1, COP1, COPA, COPB1, COPB2, COPE, COPG1, COPG2, COPS2, COPS3, COPS4, COPS5, COPS6, COPS7A, COPS7B, COPS8, COPZ1, COPZ2, COQ10A, COQ10B,
COQ3, COQ4, COQ5, COQ7, COQ8A, COQ8B, CORIN, CORO1C, CORO7, CORO7-PAM16, COTL1, COX10, COX11, COX14, COX16, COX17, COX18, COX19, COX20, COX4I1, COX4I2, COX5B, COX6A1, COX6A2, COX6B1,
COX7A2L, COX7C, COX8A, COXFA4, COXFA4L2, COXFA4L3, CPAP, CPD, CPEB2, CPEB4, CPED1, CPLANE2, CPNE1, CPNE3, CPNE8, CPOX, CPPED1, CPQ, CPSF1, CPSF2, CPSF3, CPSF4, CPT2, CPTP, CPZ,
CRACR2A, CRADD, CRBN, CRCP, CREB1, CREB3L1, CREB3L2, CREB3L4, CREBBP, CREBRF, CREBZF, CREG1, CRELD1, CREM, CRIP1, CRIPT, CRISP3, CRK, CRKL, CRLF2, CRLF3, CRLS1, CRNDE, CROCCP2, CRPPA,
CRTAP, CRTC1, CRTC2, CRTC3, CRY1, CRY2, CRYBB2P1, CRYBG1, CRYGA, CRYL1, CRYZ, CRYZL1, CS, CSAD, CSDE1, CSE1L, CSF1, CSF2RB, CSF3, CSGALNACT2, CSK, CSKMT, CSNK1A1, CSNK1D, CSNK1G1,
CSNK1G2, CSNK1G3, CSNK2A1, CSNK2A2, CSPP1, CSRNP1, CSRNP2, CSTB, CSTF1, CSTF2T, CSTF3, CT55, CTBP2, CTBS, CTC1, CTCF, CTCFL, CTDNEP1, CTDP1, CTDSP1, CTDSP2, CTDSPL2, CTF1, CTH, CTHRC1,
CTIF, CTNNA1, CTNNA3, CTNNB1, CTNNBIP1, CTNNBL1, CTNND1, CTNS, CTR9, CTSA, CTSC, CTSD, CTSF, CTSL, CTSO, CTSS, CTSZ, CTTN, CTTNBP2NL, CTU1, CTU2, CTXN1, CUEDC2, CUL1, CUL2,
CUL3, CUL4A, CUL5, CUL7, CUL9, CUTA, CUX1, CWC22, CWC25, CWC27, CWF19L1, CWF19L2, CXCL2, CXCL3, CXCL8, CXCR3, CXCR4, CXCR5, CXorf38, CXorf58, CXorf65, CXXC1, CXXC1P1, CXXC4, CXXC5,
CYB561A3, CYB561D1, CYB5A, CYB5B, CYB5D1, CYB5D2, CYB5R1, CYB5R2, CYB5R4, CYB5R5, CYBA, CYBB, CYBC1, CYBRD1, CYC1, CYCS, CYFIP1, CYFIP2, CYLD, CYP11A1, CYP1A1, CYP20A1, CYP26A1, CYP27B1, CYP2R1,
CYP3A43, CYP3A5, CYP46A1, CYP4V2, CYP51A1, CYP7B1, CYREN, CYRIB, CYSRT1, CYSTM1, CYTH1, CYTH2, CYTH4, CYTIP, CZIB, DAAM1, DAB2, DACT3, DAD1, DAGLB, DALRD3, DANCR, DAP, DAP3, DAPK1,
DAPK3, DAPP1, DARS1, DARS2, DAZAP1, DAZAP2, DBF4, DBF4B, DBIL5P, DBNDD2, DBNL, DBP, DBT, DCAF1, DCAF10, DCAF11, DCAF12, DCAF13, DCAF16, DCAF17, DCAF5, DCAF6, DCAF7, DCAF8, DCBLD1,
DCBLD2, DCDC1, DCK, DCLRE1A, DCLRE1B, DCLRE1C, DCP1A, DCP1B, DCP2, DCPH1, DCPS, DCTD, DCTN1, DCTN2, DCTN4, DCTN5, DCTN6, DCTPP1, DCUN1D2, DCUN1D3, DCUN1D4, DCXR, DDA1, DDAH1, DDAH2,
DDB1, DDHD1, DDHD2, DDI2, DDIAS, DDIT3, DDIT4, DDOST, DDR2, DDRGK1, DDX1, DDX10, DDX11L2, DDX17, DDX18, DDX19A, DDX19B, DDX20, DDX21, DDX23, DDX24, DDX25, DDX27, DDX28, DDX31,
DDX39A, DDX39B, DDX3X, DDX41, DDX42, DDX46, DDX47, DDX49, DDX5, DDX50, DDX51, DDX52, DDX54, DDX55, DDX59, DDX6, DDX60, DDX60L, DECR1, DEDD, DEDD2, DEF6, DEFB133, DEGS1, DEK,
DELE1, DENND1A, DENND1C, DENND2B, DENND2D, DENND3, DENND4A, DENND4B, DENND5A, DENR, DEPDC1B, DEPDC4, DEPDC5, DEPDC7, DEPP1, DEPTOR, DERA, DERL1, DERL2, DESI1, DESI2, DET1, DEUP1, DEXI, DFFB,
DGAT1, DGAT2, DGAT2L6, DGCR6, DGCR6L, DGCR8, DGKA, DGKE, DGKI, DGLUCY, DGUOK, DHCR24, DHCR7, DHDDS, DHDH, DHFR, DHODH, DHPS, DHRS1, DHRS11, DHRS12, DHRS13, DHRS3, DHRS4, DHRS4-AS1,
DHRS7, DHRS7B, DHRSX, DHTKD1, DHX15, DHX29, DHX34, DHX35, DHX36, DHX37, DHX38, DHX40, DHX57, DHX8, DHX9, DIABLO, DIAPH1, DIAPH3, DIDO1, DIMT1, DIP2A, DIP2B, DIPK1A, DIPK1B, DIPK2A,
DIRAS1, DIS3, DIXDC1, DKC1, DKFZP434J0226, DKKL1, DLAT, DLD, DLEU1, DLEU2, DLG1, DLG2, DLGAP5, DLL1, DLL3, DLL4, DLX1, DLX2, DMAC2, DMAP1, DMBX1, DMC1, DMRTC2, DMTF1, DMTN,
DMXL1, DMXL2, DNA2, DNAAF1, DNAAF10, DNAAF11, DNAAF2, DNAAF5, DNAAF6, DNAAF8, DNAAF9, DNAH7, DNAI1, DNAI4, DNAI7, DNAJA2, DNAJB1, DNAJB12, DNAJB14, DNAJB2, DNAJB4, DNAJB5, DNAJB6, DNAJB7, DNAJB9,
DNAJC1, DNAJC11, DNAJC12, DNAJC13, DNAJC14, DNAJC17, DNAJC18, DNAJC19, DNAJC2, DNAJC21, DNAJC24, DNAJC25, DNAJC25-GNG10, DNAJC27, DNAJC27-AS1, DNAJC28, DNAJC3, DNAJC30, DNAJC4, DNAJC5, DNAJC5B, DNAJC7, DNAJC9, DNAJC9-AS1, DNAL1,
DNASE1, DNASE1L3, DNASE2, DNHD1, DNM1, DNM1L, DNM2, DNMT1, DNMT3B, DNPEP, DNPH1, DNTTIP1, DOC2GP, DOCK10, DOCK11, DOCK2, DOCK7, DOCK9, DOHH, DOK2, DOK3, DOLK, DOLPP1, DONSON, DOP1A,
DORIP1, DOT1L, DPAGT1, DPF1, DPF2, DPF3, DPH1, DPH2, DPH3, DPH5, DPH6, DPH7, DPM1, DPM2, DPM3, DPP3, DPP8, DPP9, DPY19L1, DPY19L2P3, DPY19L3, DPY19L4, DPY30, DPYSL5, DR1,
DRAM1, DRAM2, DRAP1, DRAXIN, DRC10, DRC12, DRC3, DRC7, DRC8, DRC9, DRG1, DRG2, DROSHA, DSC2, DSCC1, DSCR4, DSCR8, DSCR9, DSE, DSG2, DSN1, DSTN, DSTYK, DTD1, DTL,
DTNB, DTWD1, DTWD2, DTX3L, DTX4, DTYMK, DUS1L, DUS2, DUS3L, DUSP1, DUSP10, DUSP11, DUSP12, DUSP13B, DUSP14, DUSP16, DUSP18, DUSP19, DUSP2, DUSP21, DUSP22, DUSP23, DUSP28, DUSP4, DUSP7,
DUT, DVL1, DXO, DYM, DYNC1I2, DYNC1LI1, DYNC2H1, DYNC2I1, DYNC2I2, DYNC2LI1, DYNLL1, DYNLRB1, DYNLT1, DYNLT2, DYNLT2B, DYNLT3, DYNLT4, DYRK1A, DYRK3, DYSF, DZANK1, DZIP1L, DZIP3, E2F2, E2F3,
E2F5, E2F6, E2F8, E4F1, EAF1, EAF2, EARS2, EBAG9, EBF1, EBI3, EBNA1BP2, EBP, ECD, ECE1, ECE2, ECH1, ECHDC1, ECI1, ECI2, ECM1, ECM2, ECPAS, ECSIT, ECT2, EDARADD,
EDC3, EDC4, EDDM3B, EDEM1, EDEM2, EDEM3, EDN1, EEA1, EED, EEF1A1, EEF1AKMT1, EEF1AKMT2, EEF1AKMT3, EEF1D, EEF1E1, EEF1E1-BLOC1S5, EEF1G, EEF2, EEF2K, EEFSEC, EEIG2, EEPD1, EFCAB11, EFCAB13, EFCAB14,
EFCAB6, EFHC1, EFHC2, EFHD1, EFL1, EFNA1, EFNA5, EFR3A, EGF, EGFEM1P, EGFL7, EGLN2, EGLN3, EGOT, EGR1, EGR2, EHBP1L1, EHD1, EHD2, EHD4, EHMT1, EI24, EID1, EID2, EID2B,
EIF1, EIF1AD, EIF1AX, EIF1B, EIF2A, EIF2AK1, EIF2AK3, EIF2B1, EIF2B2, EIF2B3, EIF2B4, EIF2B5, EIF2D, EIF2S1, EIF2S2, EIF2S3, EIF3A, EIF3B, EIF3D, EIF3E, EIF3F, EIF3G, EIF3H, EIF3J, EIF3K,
EIF3M, EIF4A1, EIF4A2, EIF4B, EIF4E, EIF4E2, EIF4EBP1, EIF4EBP2, EIF4EBP3, EIF4ENIF1, EIF4G1, EIF4G2, EIF4G3, EIF4H, EIF5, EIF5A, EIF5B, EIF6, EIPR1, ELAC1, ELAC2, ELANE, ELAPOR1, ELAPOR2, ELAVL1,
ELAVL3, ELF1, ELF3, ELF4, ELK1, ELK3, ELK4, ELL, ELL2, ELL3, ELMO2, ELMOD2, ELMOD3, ELOA, ELOB, ELOC, ELOF1, ELOVL1, ELOVL5, ELOVL6, ELP1, ELP2, ELP3, ELP4, ELP5,
ELP6, EMC1, EMC2, EMC3, EMC4, EMC7, EMC8, EMC9, EME1, EME2, EMG1, EMILIN2, EML2, EML4, EMP3, EMSY, EMX2OS, ENC1, ENDOD1, ENDOG, ENKD1, ENKUR, ENO1, ENO1-AS1, ENO3,
ENOPH1, ENOX2, ENSA, ENTPD3-AS1, ENTPD7, ENY2, EOLA1, EOLA2, EP400P1, EPB41, EPB41L2, EPB41L3, EPB41L4A-AS1, EPB41L4B, EPB41L5, EPC1, EPC2, EPCIP-AS1, EPHB1, EPHB3, EPHB4, EPHB6, EPHX2, EPM2A, EPM2AIP1,
EPN1, EPOP, EPOR, EPPK1, EPRS1, EPS15, EPSTI1, EPX, ERAL1, ERAP1, ERAP2, ERBB2, ERBIN, ERC1, ERCC1, ERCC2, ERCC3, ERCC4, ERCC5, ERCC6, ERCC6L2, ERCC6L2-AS1, ERF, ERG28, ERGIC1,
ERGIC3, ERH, ERI1, ERI2, ERICH6, ERLEC1, ERLIN2, ERLN, ERMAP, ERMARD, ERMN, ERN1, ERO1A, ERO1B, ERP29, ERP44, ERV3-1, ERVFRD-1, ESCO1, ESCO2, ESF1, ESPL1, ESPN, ESPNL, ESR1,
ESR2, ESRRA, ESS2, ESYT1, ESYT2, ETAA1, ETF1, ETFA, ETFB, ETFDH, ETFRF1, ETHE1, ETNK1, ETS2, ETV1, ETV2, ETV3, ETV4, ETV5, ETV6, EVA1B, EVA1C, EVC, EVI2B, EVI5,
EVI5L, EVL, EWSR1, EXD1, EXD3, EXO1, EXOC2, EXOC3, EXOC3-AS1, EXOC3L4, EXOC4, EXOC5, EXOC6B, EXOC7, EXOC8, EXOG, EXOSC10, EXOSC4, EXOSC5, EXOSC6, EXOSC7, EXOSC8, EXOSC9, EXPH5, EXT1
